Disease: osteoporosis-pseudoglioma syndrome
Species: Homo sapiens
Database: Rat Genome Database disease ontology annotations
Description: A syndrome characterized by congenital or infancy-onset blindness, very low bone mass, decreased trabecular bone volume, severe juvenile-onset osteoporosis and spontaneous fractures, pseudoglioma, microphthalmia that has material basis in homozygous or compound heterozygous mutation in the LRP5 gene on chromosome 11q13.
Identifier: DOID:0060849
Synonyms: ocular form of osteogenesis imperfecta; OPPG; OPS; osteogenesis imperfecta, ocular form; osteoporosis with pseudoglioma; pseudoglioma with bone fragility
Parent terms: is a autosomal recessive disease; is a osteogenesis imperfecta; is a syndrome
Evidence codes: EXP inferred from experiment; IAGP association of genotype and phenotype; ISS sequence or structural similarity

Genes annotated directly (1):
- LRP5 (LDL receptor related protein 5): EXP from CTD PMID:18825883; IAGP from ClinVar; IAGP from OMIM; 19 more
